Organism: Homo sapiens
Source: Enrichr library lncHUB lncRNA Co-Expression
Set type: genes whose expression correlates most with the named gene across public RNA-seq samples
Resource: https://amp.pharm.mssm.edu/lnchub/

Genes (100):
UBE2Q2P16 CNTNAP5 TMEM33 SLC26A7 CUL5 ZNF493 ARL6 TSPAN5 NSUN7 ATP10D OR1L8 PICALM SIM1 FAM24A ADAM32 OR1N2 KIF21A ZBTB20 EXPH5 DGKI SNX13 ELOA2 ABCA5 HS6ST3 GPRIN3
ATP6V0D2 FNIP2 KIAA1328 ATP6V1A UNC13C SLC16A7 MOB1B SLC5A3 TAS2R13 SMIM34 ANKDD1B ACSS3 SLC2A13 NFAT5 CHIC1 PPM1L ACAT1 PPM1A LRRC9 ERP27 PLCG2 ELOA3DP TBC1D1 PLCL2 FYB2
SYT10 INPP4B SCAMP1 TRIM2 OR1B1 PDE1C MINDY2 NCR3LG1 CAPS2 ZNF431 ZNF208 MAN2A1 AP5M1 OXCT1 THSD7A CCDC144A PPARGC1A ZYG11B PKIA TFCP2L1 ZNF728 TRMT9B SPMIP2 MSH4 KLHL3
CR1L HEPACAM2 CLNK ELOA3BP CCDC68 YAF2 PLCZ1 LIN7A REDIC1 STPG2 RNF152 TRHDE TMEM116 ZDHHC23 STAP1 PDE4D TEX12 ZNF99 LOC107983987 CDH7 LRFN5 STXBP6 ZNF91 PIK3C2G WDR74

Gene set: PACRG-AS2
